Organism: Homo sapiens
Source: TransmiR v3, literature

Activated microRNAs (8):
- hsa-mir-146a: PMID 24699235
- hsa-mir-155: PMID 24699235
- hsa-mir-23a: PMID 24824656
- hsa-mir-23b: feedback loop; PMID 24824656
- hsa-mir-24-1: feedback loop; PMID 24824656
- hsa-mir-24-2: feedback loop; PMID 24824656
- hsa-mir-27a: feedback loop; PMID 24824656
- hsa-mir-27b: feedback loop; PMID 24824656

Transcription factor: KMT2A (lysine methyltransferase 2A)
